Disease: spermatogenic failure 91
Species: Homo sapiens
Database: Alliance of Genome Resources disease annotations
Description: A spermatogenic failure characterized by teratozoospermia, consisting of a misshapen rounded sperm head and detachment of the acrosome, and sperm that fail to attach to the zona pellucida that has material basis in homozygous or compound heterozygous mutation in the CCIN gene on chromosome 9p13.3.
Identifier: DOID:0070590
Synonyms: SPGF91
Parent terms: is a autosomal recessive disease; is a spermatogenic failure
Evidence codes: IAGP association of genotype and phenotype

Associated genes (1):
- CCIN (calicin): implicated, IAGP
